Organism: Homo sapiens
Source: Alliance of Genome Resources disease annotations
Evidence codes: IAGP association of genotype and phenotype; IEP expression pattern

Associated genes (2):
- CLU (clusterin): marker, IEP PMID:10502582
- TACSTD2 (tumor associated calcium signal transducer 2): implicated, IAGP

Disease: gelatinous drop-like corneal dystrophy
An epithelial and subepithelial dystrophy that is characterized by severe corneal amyloidosis leading to blindness and that has material basis in homozygous or compound heterozygous mutation in the TACSTD2 gene which encodes the monoclonal antibody-defined, tumor-associated antigen GA733-1, on chromosome 1p32.
Identifier: DOID:0060449
Synonyms: amyloid corneal dystrophy, Japanese type; CDGDL; Corneal amyloidosis; GDCD; GDLD; GELATINOUS DROPLIKE CORNEAL DYSTROPHY
Parent terms: is a autosomal recessive disease; is a epithelial and subepithelial dystrophy; is a lattice corneal dystrophy
